Organism: Homo sapiens
Source: Harmonizome dataset Roadmap Epigenomics Histone Modification Site Profiles (part 2 of 2)
Set type: histone modification site profile
Association: gene-histone modification site profile associations by modification of histone near gene in cell or tissue
Measurement: histone DNA-binding by ChIP-seq

Genes, continued:
ZNF71, LMOD1, ATOH7, ADCK5, MAN2B2, PCGF1, MIR3180-5, LOC653653, LOC100499489, SMYD4, GCSH, RNF123, GPALPP1, HJURP, LOC729506, HSPA4L, FRZB, DNAI3, ERICH5, ZNF461, PGLYRP2, ALG14, MIR152, ZNF875, CCDC24,
VWDE, ANKH, HACD2, RPS27, ARHGEF7, FIGNL1, LOC100288974, SLC9A6, NUDT21, PRLHR, SLC1A4, ABRAXAS1, ANTKMT, KCNQ1DN, EMX1, SIMC1, COPG1, R3HDM4, USP31, TTC28-AS1, FAM222A, AP5Z1, ZNF585B, ZNF568, ZNF670,
MAST4, PRR14, P2RX6, GAS6, TEN1, PFKL, TOR3A, MIR550A1, SLC19A2, CHRNA6, CCNI, CCDC138, ZNF816-ZNF321P, PCP2, CHAF1B, COQ3, RCHY1, DYNC2I2, CABP1, ALG2, MAGI2, ZNF790, VAX2, BROX, IFT70B,
ZNF41, RBMS2, ACACA, AACS, TRNAU1AP, PSD3, JHY, TMEM231, FAM20A, PRKN, SNORA44, RPL23AP7, E2F5, LOC100129046, NRP2, LOC100287042, PGAP3, CHD5, ARSA, ZNF497, PGCKA1, UQCRQ, BCO2, KCNQ1, SLC10A4,
RWDD2A, SLC30A3, HEMK2, XTBD1, RHCG, IFT54, PGM2L1, CACFD1, KCNMB4, CCR5, UBQLN4, ITGB8, MCM10, EPM2A, MVD, RFLNB, DNLZ, PODNL1, TNFAIP1, KIF6, DMXL2, ORMDL1, C18orf32, TMEM160, NEK2,
FANCI, NENF, FAM43A, SCO1, AP1S2, CYS1, CCDC198, ZNF543, USP53, PDLIM7, SNX19, SNORA72, GPN3, RBFA, SPOUT1, LOC440461, TMEM186, MIR875, MED23, PGBD4, ZFP30, AGER, PPP2R5C, HERC5, SH2D3C,
CTNS, CRYGD, ZNFX1, HBM, SF3B2, PBRM1, ITGB3BP, NPB, GAD2, ZSWIM3, DNAAF11, DBF4B, FAM167A, GLB1, FLII, ZCCHC8, ANKRD9, SORBS1, MEIS1, GOLGA1, CNN3, ANKRD33B, SLC7A11, PIGZ, FNDC4,
LIPG, TMEM267, SGO2, ERAP1, KCNK13, CLGN, MICALL2, TMEM45B, CHEK2, UNCX, ZNF23, ABCB10, ZNF510, NSL1, F2R, HEATR6, FOXE1, TMCO4, GRIN2D, SNORD83A, GOLIM4, MIR3936HG, CHSY3, NATD1, NEDD4,
TRMT13, MIR4781, ZNF440, VSTM2L, DPY19L2P2, NPY, FLT3, SNRNP48, KIAA1328, CHDH, INPPL1, SYCE2, EEF1AKMT2, BIK, WASL, EEF2KMT, PMM1, CFAP44, NTHL1, GSTA4, POLR1C, CALCRL, HOXC12, CENPE, IL17D,
WDR83, GALR2, CRACDL, SHQ1, MCEE, NUDT1, GDAP1L1, SOX30, NFATC4, HUNK, ANAPC11, PRR12, TEX9, BORCS8, TMEM200B, APEH, ZNF879, ZNF572, GNL3, IMP4, SHPK, DARS2, COMMD10, EVA1C, NMNAT1,
FANCC, SCNN1G, ZNF677, PGPEP1, CYP2S1, MT1L, UNC93B1, RRP7BP, EPB41L4A, CCDC159, OSGEPL1, SDF2L1, FAM114A2, DEPTOR, CEP126, ST20-MTHFS, ACOT7, POU2AF1, BMAL2, ATP6V0A1, SNORD104, SPRTN, SLC35F2, PARVA, RASL11B,
NIT2, ZFYVE26, MIR4802, SAP130, CTTNBP2NL, DNAJC27-AS1, CERS1, CAV2, UQCC3, APBA2, FBXO30, NFYA, MOGAT1, SULT1A2, FBXO5, GBP5, CLBA1, ALG11, SLC26A11, WASHC2C, ESM1, LOC100131347, PTPDC1, DUSP15, NKD1,
HPGD, LRRC1, HAUS2, RSPH3, ALDH1A2, AP3M1, GASK1A, TTC21B, ANKEF1, CHFR, EMP1, RTKN2, APBA3, SMC2, UBXN2A, P2RY1, ABAT, SNX24, RIMKLB, MPP3, ZNF528, EXOC5, SLC9A3-OT1, SNORA63, NDUFAF8,
CAMK1, MIR155, PIGL, LRRC61, MIR9-1, BRSK2, LIG1, SLC27A4, SCRT2, FLJ44511, TRIR, FGF5, NUFIP1, SPC24, CCDC34, ZNF624, MPV17, COG1, MELK, METTL18, SDR42E1, DENND10P1, MIR1915HG, CA12, CLUL1,
H2BC18, DPYSL5, NPR3, SPATA25, LOXL1, LBX2, MFNG, ID2, GARS1, HAUS4, VIPR2, PTPRF, ZNRF3, RBM11, PTGES, MYOM2, VPS18, MRPS18C, SRPRA, ASCL4, LMBR1, ATP8B1, FPGT-TNNI3K, CYP4F12, ZNF576,
L3MBTL3, SAMD12, RPPH1, USP49, CHCHD5, UCP1, TCP1, ARHGEF37, ANKS6, C16orf95, MAP1LC3B2, DISP2, TRIM16, BCL9L, ST6GALNAC3, ALDH2, DHCR24, INTS14, ACTR10, CHERP, IRGQ, TP53INP2, HDGFL3, GDAP1, RFNG,
ZNF605, ZNF425, HIP1, SLC6A20, ATF6B, BBX, XPNPEP3, RIPPLY2, DRD1, EOMES, LRTOMT, TSC1, KLHL27, NUMA1, ECHDC3, ZCCHC17, FRMD8, GTF2E1, C5orf52, HSPBP1, SLC17A3, MPP2, DYNC2H1, LRRC25, BRF1,
D2HGDH, FAM162A, KIRREL2, RUFY4, CECR7, BRF2, ACCS, RUVBL2, ZNF234, ZNF77, RACK1, FDXACB1, CDKL2, IL17RB, MIS18A, SKA1, BEND6, EPHB4, METTL1, NEFM, MIR29A, TBX3, POMT2, GXYLT2, GPR27,
WNT7A, DUSP4, CIAO3, DDX31, HOXC13, MT1F, HPDL, PPM1E, ACOT4, COL6A1, HADH, ST20, SETD1A, FKBP8, SHCBP1, WDR37, NCAM1, NAT14, NUDT7, KIF16B, SNORA21, SNORD61, ZNF540, ZNF621, SPEF2,
TIMM17B, ZNF283, HCFC1R1, SNORD48, MIR1248, N4BP2, C9orf163, PLAGL1, HAS2, NUDT8, TMTC2, BMS1P4, DPY19L3, PDE5A, PRELID1, UBLCP1, ZFP36, SPATA20, POLR1A, BLVRB, KLC2, IMPACT, IRF4, RBM47, LVRN,
FAM86FP, ZBBX, SH3BGR, ETNPPL, PRSS12, EBP, C16orf46, SPHK1, MCOLN3, SPTSSB, SPAG7, UXT, OSGIN2, FXYD7, PRKAR2B, MRPL46, FANCE, HDHD2, ESPN, LNPK, ANKS1A, EFR3B, PIANP, ZNF286B, FBXO10,
GNS, PTOV1, ABLIM3, ASMT, DHRS11, KDM1B, CENPL, SRXN1, NAA80, ZNF653, NICN1, TGFB2, PLEKHH1, ZNF726, CLASP1, PPIEL, PLK2, MIR326, KIF1A, DLK2, USP51, MRPL4, LOC153684, HECTD2, MAPRE3,
PXK, SNORD22, MYO7A, PRKDC, OSCP1, TMEM35B, MGAT3, GSTP1, NUF2, CRELD1, AIM2, ABCC4, PBX1, SRC, AKR7A3, CDC25A, CIB2, BCCIP, DNER, TUBA1A, FMO4, MRPL30, PELP1, PBK, NUSAP1,
DYNLT3, SACK1G, HDAC11, HOXC5, LOC155060, SYT6, CDKL1, YPEL1, ADAMTS7, GDAP2, RHOBTB3, YME1L1, CISD2, GRHPR, ZNHIT2, OTUD6B, ZNF140, MZT2B, TAF12, SVIP, NECTIN1, UGDH, REEP5, MYL11, BIN1,
SLC25A27, SOWAHA, ST8SIA1, PACSIN3, CR1L, MIR4767, NOL3, S100PBP, ZNF181, CENPU, C1orf220, KHDRBS3, MACROD1, ALDOA, SHMT1, UQCC5, SEMA4B, HSPA12A, MRPL11, VWA1, PER3, ZNF442, GPR162, CRYL1, CD99L2,
RASAL2, ALDH1L2, CTSF, ATAD3A, OIP5, SPAG1, KLHL23, DET1, ANXA5, GPR150, AFG2A, FUBP1, ALG8, DBI, DDX12P, ZNF223, ABHD1, ZBED3, CCDC170, APOBEC4, CFAP251, LOC100506990, SVBP, OGFOD3, LGMN,
ARFGEF3, IGF2BP3, MANEAL, RPGR, CSF2RA, GATD1, IPCEF1, NT5C1A, PI16, ESPL1, LOC389765, TMUB1, RAB3B, URM1, KLF14, TMEM14C, ATE1, MATCAP2, YRDC, SYT5, TCEANC2, SNORA79, ASB13, TIMCC, GALNS,
SOX2, GNG12, DNAJC27, COL4A3, NRP1, IGF2BP1, PRRT1, KNL1, RPL26L1, MLF1, CENPH, PPP1R37, STIP1, IDH3B, PCSK4, YIPF2, XXYLT1, KCNA6, METTL8, PIGB, PC, CHMP6, ACAP3, ANAPC16, C12orf43,
LOC400548, MKS1, TNFRSF4, CXCR1, PLOD1, SLC9B2, PPDPF, H2BC10, UBE2D4, METTL2A, BCKDK, PITPNB, SLCO4C1, RPS6KA4, UGT8, ZNF432, MMP24, OSBPL6, ARHGEF1, SLC27A3, RNLS, SMPD4, ZC3HAV1L, SPTB, PAWR,
SLC6A9, ITGAM, FLJ30679, TROAP, LETMD1, MIR2277, HOXA2, ERMAP, PON3, PARP2, ALDH18A1, ACAT2, MT1E, RFC3, BRDT, CD79B, MAP1S, BLZF1, F11R, MKKS, C9orf40, MAFF, ETV4, SLC25A43, ERH,
POLH, FAHD2A, HCG11, PIGU, PAQR9, RBIS, CFAP69, MIR646HG, SESTD1, DCAF17, HOXB2, GAS7, TBL3, ZNF660, MYOF, SCAF1, BAZ2B, IGHMBP2, MAP2, AHCYL2, DAAM1, NKX2-1, SLC27A1, MORN2, SRGAP1,
KIAA0513, CDH3, C19orf73, LOC728743, SSR4, SPIRE1, ST20-AS1, NUDT14, ALKBH4, SAMD14, ITGB4, ASAH2B, ZNF462, AK9, ZNF575, PACRG, NADSYN1, ALK, ANGPTL4, TIMM9, DNAJC9, PLLP, ANKRD18DP, BPHL, MIR129-2,
PTENP1, TMEM220, SRCAP, BCAT2, QDPR, S1PR3, ZNF829, DDX51, ZNF229, B3GALNT1, NTN4, SCRN1, NOP56, NRBP2, EVX1, FADS3, MAPK9, GHSR, KGD4, SLC26A5, ZNF696, CPNE5, HSD17B4, PRPF40B, UBAC1,
NTAN1, DNAAF9, NPAS2, TM6SF1, ATG4B, MBOAT2, SHE, ZNF324B, ZNF613, MCRIP1, CCDC150, GNMT, TMEM87A, SLC12A9, PCDH17, ERVFRD-1, ZNF398, DPYSL2, UBFD1, PEAK3, ZNF219, CCDC136, ARL6IP4, SNX22, SLC7A10,
KIF26B, OLFML2B, LINC02913, TIMP1, DIAPH2, ADPRH, SCD5, SP5, PADI2, ACOT2, RBPMS, MDK, ABTB2, MARVELD1, CELF6, SKAP2, CCDC163, PES1, PPM1F, VPS33A, FAM76B, PDZD9, H3C6, SERGEF, CD72,
COPG2, INSIG1, RAVER2, BUD23, ZBTB47, RAD1, PEMT, BRIX1, RAI14, FAM124B, WDR4, AFG1L, RBP7, SLC25A6, DGCR6L, MRGPRX2, H2BC9, SIX2, LDAH, IQUB, ADAMTS3, H2AC16, POLA2, FOXH1, PPP1R7,
DNAL4, TMEM176B, ALOX5, ZSCAN26, WDFY3, MIR4642, ZC3H6, SDK1, CES2, FAIM, SLC46A1, SANBR, CDO1, ENTPD7, DENND2C, ARHGAP10, TLCD5, HSD11B1, TSC22D3, THG1L, CEP104, KRT10-AS1, SCN4B, CAMSAP3, KIAA1958,
GSTM4, KCTD8, PDZD11, ZC2HC1C, C1RL, C2orf76, DENND10, ZNF672, RIPK4, CYP39A1, VPS37D, C3orf70, ZBTB16, AFF2, PTGS1, NAT16, AXDND1, CAMKK1, CYSTM1, RASL10B, MRM3, ZDHHC4, DACT1, LOC100505918, NOP16,
RCN1, ATRAID, ZMAT3, SMIM8, SNORA3A, STX8, FN1, ZCCHC12, MIR760, RAB11FIP4, CEBPA, BRAP, GMPPB, DLL3, ITPKA, DSP, GATA3, ZFP28, IL7, AMIGO2, CDC26, CRABP2, REREP3, ZSCAN9, MYH10,
LOC389705, TRAPPC1, UNC5A, ACAD11, THAP4, LOC149950, EIF4E1B, SNRPE, KIF27, NR2F1, SH2D7, C3orf62, KLHDC9, TTLL3, MITD1, LOC375196, TAMALIN, ZNF114, CCNQ, TTC12, PA2G4, DUSP26, MZF1, WDR12, STK36,
GLYATL1, SWI5, CNP, LCA5, MYO1D, CFAP20DC, KCNG3, CACNA1D, IL2, MANSC1, ZNF10, RTL3, STON1-GTF2A1L, RPP25, CACTIN, MMS22L, HLA-L, PLA2G6, CA4, SAMSN1, LIMS1, ZNF438, LMBRD2, TCHP, PSMB8,
ZNF473CR, LOC653486, TBCCD1, IMPA2, KIF13A, MRPL45, NMRAL2P, SNORA81, SPATA4, COCH, CCDC174, CRAMP1, RNF138P1, EMC9, ZNF544, C1QTNF2, SLC45A3, CENPW, SNORA70, PRTFDC1, TMUB2, EPHX3, NCCRP1, C7orf57, APAF1,
FAM216A, TLR5, RPP25L, NEFL, MFAP1, DHX57, PFKFB4, KBTBD11, FAM221A, BMP8A, CLDN1, TM4SF19-DYNLT2B, CMPK1, FANCD2, LRGUK, TBC1D9B, ST6GALNAC2, SETDB1, CFAP299, ANKDD1A, MYCBP, DBX1, CECR3, GSDMD, MCMDC2,
LRRK1, HIRIP3, BOLA3-DT, GFOD3P, CENATAC, RNF8, AKT1S1, NDC80, CEP43, GPT2, CFAP418, TM4SF19, ADGRL1, NMNAT3, SNORD46, ZNF436-AS1, CAMK2N2, IGDCC3, ULBP1, AFDN, CDC20, MIR374A, ZNF580, MBLAC2, ARMH4,
ABL1, ATP10D, MEGF8, SAA3P, SLC25A35, SNORD65, DHX38, DDX28, XPO5, ATP2C1, SNORA4, C2CD4C, ANKRD49, SLC2A14, RNF181, SERTAD4-AS1, OAZ3, ATP6V0B, HELQ, THAP10, SCPEP1, C19orf44, ACADM, KIF18B, HLF,
COPS6, GPRIN1, TRIM45, SNORD31, SPATA24, CDK19, ZNF132, LRRIQ3, KIRREL1, ZNF133, SMC4, AMPD3, CDCA4, TMEM192, TCF7L1, RAPGEF2, HYAL3, SEC16A, UQCRH, DERL3, BBS1, FBF1, FGFRL1, PSMC4, ZNF263,
CYB5A, BORCS8-MEF2B, TMEM54, GPSM2, UEVLD, FAM218A, TMEM145, SH2B1, CEP15, CHMP4C, GIT1, CRELD2, LINC00852, SESN2, RBBP8, ST7-OT4, LURAP1, SPECC1, BMPER, ARC, COX11, PRSS3, TPRKB, DEF8, SPNS3,
KIF13B, ZBTB37, LINC00574, ADD2, SLC25A19, PTPN18, HCG26, RTL8B, KCNQ3, RNF39, RGS19, SCGB1C1, NT5DC3, ZFHX4, PITPNM1, TMTC4, MT2A, CALR3, ARL11, COL18A1, DUS1L, PRAM1, PRRT4, CDON, CENPF,
EMC6, OR52W1, DAPK2, POP4, SGCE, ETFDH, PIGM, RITA1, FN3KRP, PTGFRN, PDX1, FRAS1, ALYREF, RAB39A, ABCB4, FAAP100, ZNF597, GAREM1, SSNA1, TMEM266, OR4D1, PLS1, TGFA, USP43, RCN3,
ZYG11A, DUOX2, ALDH6A1, SEMA5B, NDUFV1, FOXRED2, SPEG, MRPL45P2, NECTIN3, ARFGAP3, NEIL3, HOXD11, STAMBP, GPATCH3, MIF4GD, SLC9A7P1, CNEP1R1, SPC25, BRIP1, RP9P, LAYN, IFT22, SPMIP4, FKBP9, GATA4,
RABL2A, FRRS1, CFAP36, PDGFA, NIPAL2, RFC4, GSTZ1, WFDC1, CFAP43, FARS2, IKBIP, TIPIN, CDH24, F12, AP1S1, GLIPR1L2, NDUFB5, TRIM17, MAD2L1, LRRC45, AP5M1, EPN3, FHIP2B, LMF2, DNAJC10,
TTK, PODXL, STXBP4, LRRN1, RSPH6A, COL23A1, WDR90, MIR1282, MIR3154, TEDC2, PQBP1, MYO1G, MYLK4, ZNF354A, FAM111B, DPF3, TPRG1, MIR1284, BMI1, HEBP2, SYCE3, MAFB, KIF11, ZNF85, LOC100129620,
RPL34, CASP12, ERGIC3, SLC2A10, IRAK1BP1, TXLNB, MFAP3L, PCDHAC1, CPAP, CDK20, XCL1, XAF1, NSMAF, COPA, MYH11, IDH3G, FZD7, TRAPPC2L, RUSF1, TUFT1, MAPKAPK5-AS1, PDLIM2, TRPC1, HAMP, IFIT2,
CEP152, LLGL2, ALKBH6, GINS4, COL6A2, MIR596, RIN1, PLD2, CFAP65, NEFH, NAPA, LINC00652, BICC1, TTI1, FBXW9, ATG16L2, PCOTH, H4C3, LRRC23, CERCAM, YAP1, RPL4, RMI2, SLC4A8, ZNF35,
ERBB3, RPUSD1, HMCN1, ZNF614, SACK1F, PERP, LYRM4, LOC642846, TWF1, FPGT, MRPL47, HSD17B14, PELO, CYTH3, DNAH10, PPP2R3B, GLTPD2, SLC9A7, NR1H3, MRPL38, OTOP2, LOC100507346, RAB15, LARP1B, SMCO4,
RNF24, CHD3, TSPAN15, UBE2K, LACC1, TFAP2B, MGC72080, TMEM144, ZNF8, SYT7, PUM3, DTX4, SMIM10L2B, GINS3, VPS53, TBC1D8, DNMT3B, ZNF470, AUP1, EPS8, MIR4648, TMEM176A, PTPN21, ZNF763, DCXR,
PARP6, ZBTB49, DNAH11, GLOD4, PRKCE, PHETA1, NOS1AP, TGIF2-RAB5IF, RPRD1B, LOC643923, MARVELD2, MFAP3, DNM1, GADD45G, LINC03033, WARS1, HCN3, DNAAF5, CFAP206, TOP6BL, LOC728819, RGS5, ZNF788P, CIDEB, EDF1,
ANKRD24, CDK6, SLC8A3, NOM1, GBA1LP, SLC35E4, SIRT2, DOC2GP, CHN1, SP2, BMP3, MIRLET7I, CDC42BPB, DDX60, CAND2, NIBAN1, PNPLA4, ZSCAN22, KRABD3, SPATA18, NUDT6, FGF14, F2RL1, SLC25A16, DENND6B,
MIR1539, ABHD6, ZFP90, CPQ, DEFB129, AQP11, SRD5A3, BIRC3, DPP3, NPR1, SMAGP, ABCA5, TPM2, KRT18, PARVG, CACHD1, PRSS30P, SERHL, ACD, CTRB1, JOSD2, GREM2, PTK6, DNAH8, CRYBB1,
SLC11A1, AMDHD1, SRP14, RHOQ, TMEM198B, RNU11, FZD4, C18ORF21, WSCD1, ZNF579, DLL4, ADORA2B, LIMA1, GAB2, GJB3, JAG2, RNF32-DT, TIMELESS, PUDP, ST7-AS1, LRRC34, RNF32, SPRED1, LOC283335, ZNF846,
TTLL5, SLC75A1, FHIT, TEKT1, WDR17, QPCTL, ZNF503-AS1, GEMIN4, LOC100507557, ZNF746, SUZ12P1, PTPMT1, NOC2L, ZNF93, LOC554223, ZFTA, MARK1, LOC100507053, HSD52, URGCP, DEPDC1B, CERS2, ERRFI1, IFT172, CDK18,
MIR195, MELTF, IHH, CRIP3, ZNF559-ZNF177, ZNF70, SLC1A1, DDX11, SNCB, FANCB, ICAM1, GPR153, EPHX1, LINC01558, STAT2, PCNT, CHST1, FAM81A, RPL39L, ZFP1, SPRY2, TJP2, PSMD10, MIR4741, KIF4A,
KIAA1217, NICOL1, PPIAL4G, RHBDL3, ARSJ, PRC1, WDR18, PDE1B, CD300A, SEMA7A, POU4F2, FAM162B, RUNDC3A, WDR35, FAIM2, GPC5, SETD6, SMOX, KREMEN1, LSR, HOXC6, OSBPL7, COX4I1, SNAP25, NME7,
FAM241B, C11orf91, CLIC3, APOC1, COQ8B, CD70, CEP57, ADAMTS14, AVEN, PAOX, ZNF816, ERBB2, NOC4L, TMED1, RACGAP1, TUBD1, CEMP1, AGTRAP, METAP1D, MAP6D1, NCAM2, ZNF596, ACKR3, HOPX, DNAJC28,
USE1, GLT8D2, ZNF486, CXCL3, PLEKHA7, RAN, THOC6, NEK3, ENTPD5, PICK1, ZYX, OPRL1, ZFYVE9, ATP1B1, LOC100268168, LCT, POLDIP2, DYNC2LI1, APLP2, SLC9B1, TMEM52, NUDT17, SNORA11B, NEU1, GIPC1,
TELO2, PLEKHH2, PROCA1, VTRNA1-1, SH3RF1, SAXO2, SRSF12, LOC283683, FOXL2, FNBP1L, NUP88, COXFA4L2, MIR3136, H2AC17, AGBL2, TMEM45A, CA14, SAP30BP, EFNB3, PANK4, KIF1B, CYB561, CLIP2, TRIM68, H2BC26,
ZNF101, SHANK3, PKDCC, GLIPR1L1, HEY2, MCC, GALNT12, BLVRA, PEX5L, PTMS, CD46, TUG1, APBA1, RHEBL1, ADRB1, TRPM2, THAP6, MEX3B, RPAIN, GJC3, MAP3K13, ACP7, SDK2, PEX39, SERTAD2,
CALCOCO1, LOC100128239, MIR3609, PCDH9, CRIM1, IGSF3, GNAI1, FBXL17, OSBP2, FZD2, SYT14, ECHS1, HOXD9, GALNT9, TMEM158, ZC2HC1A, C11ORF48, PBXIP1, LRRC57, MT3, SNORA61, HMHB1, HCK, CRYZ, KBTBD4,
ZNF772, DIRAS1, GRN, SPAG5-AS1, VPS26B, SLC25A39, LEO1, ARL3, NCAPD3, TMPPE, RAB19, DYNLRB1, EDN1, GPR176, SLC39A11, UBXN1, B4GALT6, GPSM1

Set: H3K4me1_CD8 Naive Primary Cells
